Organism: Candida parapsilosis CDC317
Source: Gene Ontology annotations
Aspect: molecular function
Evidence codes: IEA electronic annotation

Genes annotated directly (1):
- TERT (Tertp): enables, IEA

GO term: RNA-directed DNA polymerase activity
Catalysis of the reaction: a 2'-deoxyribonucleoside 5'-triphosphate + DNA(n) = diphosphate + DNA(n+1); RNA-template-directed extension of the 3'-end of a DNA strand by one deoxynucleotide at a time.
Identifier: GO:0003964
Parent terms: is a DNA polymerase activity
